GO term: metabolite repair
Species: Candida albicans SC5314
Database: Gene Ontology annotations
Description: A cellular process that, through single- or multi-step enzymatic reactions, repairs useless or toxic endogenous compounds, formed as by-products of primary metabolism, by converting them into useful metabolites.
Identifier: GO:0110051
Parent terms: is a metabolic process
Aspect: biological process
Evidence codes: IBA biological aspect of ancestor

Genes annotated directly (1):
- CAALFM_C602030CA (NADHX dehydratase): involved in, IBA
